Organism: Homo sapiens
Source: PANTHER Pathway, Enrichment Map gene sets

Genes (3):
- RELA (RELA proto-oncogene, NF-kB subunit)
- SKIL (SKI like proto-oncogene)
- TGIF1 (TGFB induced factor homeobox 1)

Pathway: untitled
Identifier: P06664
